# Regulation of Neuroinflammatory Response (GO:0150077)

Organism: Homo sapiens
Source: Enrichr library GO Biological Process 2026
Set type: genes annotated to a Gene Ontology biological process
Resource: http://www.geneontology.org/

Genes (27):
CALHM2, CCL5, CCR1, CD200, CD200R1, DAGLA, IGF1, IL18, IL1B, IL33, IL4, IL6, MAPK1, MAPK3, MMP3, MMP8, MMP9, NR1D1, NUPR1, PLCG2, PTGS2, SBNO1, SPHK1, TNF, TNFRSF1B,
TREM2, TTC1
